Organism: Drosophila melanogaster
Source: Alliance of Genome Resources disease annotations
Evidence codes: IEA electronic annotation

Associated genes (12):
- Bre1 (Bre1): marker via orthology, IEA based on Rnf40 (Rno)
- ClC-a (Chloride channel-a): implicated via orthology, IEA based on Clcnka (Mmu)
- Drip (drip): implicated via orthology, IEA based on AQP2 (Hsa), Aqp2 (Mmu) | marker via orthology, IEA based on Aqp2 (Rno)
- Eglp1 (Entomoglyceroporin 1): implicated via orthology, IEA based on AQP2 (Hsa), Aqp2 (Mmu) | marker via orthology, IEA based on Aqp2 (Rno)
- Eglp2 (Entomoglyceroporin 2): marker via orthology, IEA based on Aqp2 (Rno) | implicated via orthology, IEA based on AQP2 (Hsa), Aqp2 (Mmu)
- Eglp3 (Entomoglyceroporin 3): marker via orthology, IEA based on Aqp2 (Rno) | implicated via orthology, IEA based on Aqp2 (Mmu)
- Eglp4 (Entomoglyceroporin 4): implicated via orthology, IEA based on AQP2 (Hsa), Aqp2 (Mmu) | marker via orthology, IEA based on Aqp2 (Rno)
- Ndae1 (Na[+]-driven anion exchanger 1): implicated via orthology, IEA based on Slc4a4 (Rno)
- Prip (prip): marker via orthology, IEA based on Aqp2 (Rno)
- Sirt1 (Sirtuin 1): implicated via orthology, IEA based on Sirt1 (Mmu)
- Stim (Stromal interaction molecule): implicated via orthology, IEA based on Stim1 (Rno)
- Uro (Urate oxidase): implicated via orthology, IEA based on Uox (Mmu)

Disease: nephrogenic diabetes insipidus
A diabetes insipidus that is characterized by a complete or partial resistance of the kidneys to vasopressin (ADH).
Identifier: DOID:12387
Synonyms: acquired nephrogenic diabetes insipidus; ADH-Resistant Diabetes Insipidus; Congenital Nephrogenic Diabetes Insipidus; Diabetes Insipidus Renalis; NDI; vasopressin-resistant diabetes insipidus
Parent terms: is a kidney disease; is a diabetes insipidus
Child terms with annotated genes: nephrogenic diabetes insipidus type 2 (5)
